# T58-Heart Male 2W

Organism: Rattus norvegicus
Source: Enrichr library MoTrPAC 2023
Set type: genes responding to endurance training in rat tissues
Resource: https://motrpac-data.org/

Up-regulated or higher (40):
Txlnb, Ckmt2, Lrrc2, Atp1a3, Pbld1, Cep83, Ccpg1, Rilpl1, Jak1, Ccng1, Ciapin1, Eif4a2, mt-Nd4, Cxcl11, Abhd18, Spryd7, Pnpla2, Hspb6, Pkm, Klhl33, Cpne1, Ivns1abp, Mboat7, Arhgef37, Nampt,
Dr1, Coq10a, Dcun1d2, Omd, Gdf1, mt-Nd5, Synj2bp, Scp2, AABR07016428.1, mt-Nd1, Pygm, Fbxo40, Ndrg2, Gpcpd1, Pcmtd1

Down-regulated or lower (5):
Inpp5b, Ucp2, Hyou1, Wdr6, Fam131a
